Organism: Xenopus tropicalis
Source: Alliance of Genome Resources disease annotations
Evidence codes: IEA electronic annotation

Associated genes (4):
- amotl1 (angiomotin like 1): implicated via orthology, IEA based on AMOTL1 (Hsa)
- LOC101731214 (angiomotin-like protein 1): implicated via orthology, IEA based on AMOTL1 (Hsa)
- LOC101733056 (angiomotin-like protein 1): implicated via orthology, IEA based on AMOTL1 (Hsa)
- LOC101733199 (angiomotin-like protein 1): implicated via orthology, IEA based on AMOTL1 (Hsa)

Disease: craniofaciocardiohepatic syndrome
A syndrome characterized by orofacial clefting, congenital heart disease, tall stature with variable dysmorphic features, gastrointestinal involvement, and developmental delay that has material basis in heterozygous mutation in the AMOTL1 gene on chromosome 11q21.
Identifier: DOID:0070791
Synonyms: CFCHS
Parent terms: is a orofacial cleft; is a autosomal dominant disease; is a congenital heart disease; is a liver disease
